Gene list: microtubule plus-end binding (GO:0051010)
Species: Caenorhabditis elegans
Database: WormEnrichr library GO Molecular Function AutoRIF Predicted zscore
Set type: genes predicted for the term from their co-expression with genes already linked to it

Genes (200):
acy-1, acy-3, aex-3, ajm-1, alg-1, apa-2, atgp-1, B0198.3, bam-2, blmp-1, bug-1, C06B8.7, C11E4.6, C34F6.10, cbp-1, cdh-1, cdh-3, cdh-9, cfi-1, che-3, chts-1, cla-1, clc-8, cpna-5, crb-1,
cst-2, daf-8, ddr-1, ddr-2, deb-1, dep-1, dgk-1, dip-2, dlg-1, dnbp-1, dys-1, egl-10, egl-15, egl-19, egl-2, egl-30, egl-44, egl-8, ephx-1, eps-8, exc-5, exc-7, F07C6.4, F10G8.8, F13D2.1,
F14B8.5, F25F8.1, F26F12.3, F28E10.1, F32B5.7, F39C12.1, F42C5.9, F43B10.1, F54C8.6, F54D1.6, fhod-1, fln-2, fmi-1, fmil-1, frm-1, frm-3, frm-7, gbb-1, gei-8, gfrl-1, gid-2, gldi-9, gogo-1, gpb-1, grdn-1,
H11E01.3, hda-4, hecd-1, hif-1, hlb-1, hum-4, inx-1, jac-1, jmjd-3.1, jnk-1, jph-1, K05F1.6, K09F5.6, klc-2, klp-4, kpc-1, lad-2, ldb-1, let-526, lev-10, lim-8, lin-14, lin-17, lin-59, lrch-1,
lrk-1, lrp-2, madd-2, magi-1, max-1, mca-3, mig-10, mig-38, mig-39, mig-6, mlk-1, mpz-1, mrp-1, ncam-1, nhr-3, nlr-1, nrx-1, pac-1, par-1, pat-2, pezo-1, pitp-1, plc-1, plx-1, plx-2,
ptp-1, ptp-3, qui-1, rbc-1, rga-9, rhgf-1, rig-1, rig-3, rig-6, rpi-2, rpm-1, rrc-1, rsf-1, sad-1, sel-2, set-16, set-19, shn-1, slo-1, sma-1, sma-9, spc-1, spv-1, sup-37, syd-1,
syd-2, syg-1, syg-2, T23F2.2, T28D6.4, tag-278, tax-6, ten-1, tln-1, tmem-24, toca-1, toe-4, tpa-1, tub-2, uig-1, unc-10, unc-103, unc-104, unc-13, unc-14, unc-16, unc-18, unc-2, unc-33, unc-36,
unc-44, unc-53, unc-68, unc-70, unc-73, unc-79, unc-80, unc-82, unc-83, vab-1, vab-10, vps-50, W03G11.4, W06H8.6, wdfy-3, wdr-62, Y39G10AR.11, Y43F8C.3, Y54G2A.26, Y64G10A.7, zag-1, zfh-2, zfp-1, ZK287.1, zoo-1
